Organism: Homo sapiens
Source: Enrichr library ProteomicsDB 2020
Set type: proteins with high abundance in a cell line or tissue by mass spectrometry
Resource: https://www.proteomicsdb.org/

Genes (429):
ALDH3A2, PICK1, SLC4A2, ANKRD46, SUSD2, EPHB3, CDR2L, APMAP, KRT18, KRT19, PSMB6, TFRC, IGFBP3, CORO1B, MAL2, SLC25A10, SLC9D1, CSPP1, PRDX2, GOLGA7, NDFIP1, ARF3, RASSF7, KRT7, TMLHE,
TMED2, LSM3, SERINC3, FAU, APLP2, FBXO11, GGT7, TAOK2, DCAF5, BANF1, VAMP8, NHLRC3, TMEM181, TNC, LAMTOR1, DIP2C, NKIRAS1, TPCN1, DBI, SH3RF1, PLA2G15, ATP6AP1, STOM, TTC21B, SHMT1,
RAC3, NKIRAS2, ATP7A, POLI, SIRT3, TMED9, RHOB, DYNLT1, SPINT1, ATP6AP2, MCCC2, SREBF2, CBFA2T2, ADSS1, SERPINF2, LAMP1, PEX1, SDF2L1, BCOR, CD151, SQSTM1, COG3, BDH1, PDCD6IP, PAK4,
SERINC1, SNX14, RAB1B, SARDH, TM9SF3, ERAL1, EPHX1, ISOC1, TRERF1, SEC16A, CAMLG, BARD1, ESD, AHDC1, RNF13, CCPG1, DDOST, NEU1, SPG21, FASN, NME3, PHF21A, LSR, ARFGEF3, PPP1R9A,
NPEPPS, GOSR2, PYCR3, CXADR, REEP6, CKMT1B, RABAC1, TMEM9, ARHGAP39, PKP4, TNRC6C, PC, BSCL2, HMGCS1, COPS5, ZNRF2, MANBA, ALDH4A1, ATP5PO, NDUFAF5, S100A14, CRABP2, CDC50B, ACP2, PTPRG,
UBL3, ABCA3, STARD13, SMPD1, AP5M1, MST1R, ERP29, SPRYD7, LAMA5, TM9SF1, SLC30A6, GTF2IRD1, TSPAN13, DHRS13, SIK2, SHB, PRODH, TARS1, ITGB8, REEP5, CYBRD1, AZGP1, LMAN2, BOLA1, TRIM3,
NDEL1, SORD, SLC33A1, PRKCZ, PAFAH1B3, GNPNAT1, ABHD11, ACSS2, ARF1, SLC25A5, FOXA1, NFIA, PKIB, CLCN3, KMO, AKR1A1, NHERF1, IFT27, LATS1, EMD, TRPM4, FAAP100, CCDC127, REST, CLN3,
BCAM, TBX3, KRT4, ERGIC1, ITM2B, EEF1D, TMED3, SPPL2A, CD9, TUBB4B, TRIP11, ALDH6A1, SLC52A2, MB, TSLIG3C, GCAT, PATZ1, SDSL, RAB25, MACROH2A1, DGKH, ALDH9A1, GGCT, BAZ2B, PTPRF,
GSS, PLXNA2, COMTD1, TC2N, RPL36, ISYNA1, MLPH, EPB41L5, RPL6, AKR7A2, HOOK2, SFXN5, BIN3, PFKFB2, KATNAL2, C5orf15, FUNDC1, MGST1, TMEM205, ADAT1, NR2C2AP, RAB17, S100A16, HID1, SRSF7,
CMBL, KRT8, IGFBP5, VDAC3, PSMB1, CALML5, NDUFS6, TFAP2A, FAHD1, ELAPOR1, DHCR7, SERINC5, LIMK2, PNPLA2, DNLZ, TOM1L1, DPP7, ALB, RNPEP, RPL14, ABCA2, RPL13A, TMEM70, ERBB2, SPINT2,
ABCG1, USP40, CYP4F22, DUSP23, LAMP2, SETD7, CYP20A1, AKR7A3, RAB28, SNU13, PPP1R3D, ATP10B, TMEM59, TRPS1, GET3, GALNT6, TPD52, MRPS7, ORMDL3, ZNRF1, PPDPF, VPS37C, GLB1, EI24, ACE,
CASZ1, TNRC18, BPNT2, ATRN, SCP2, SCCPDH, RIC1, MPZL1, GOT1, ANXA13, HPRT1, TSPAN1, EXD2, SYNGR2, SDR39U1, EPC1, TSKU, FTH1, VPS35, TMEM132A, PIGX, GATA3, SUCLG1, PPM1D, CRAT,
PCBD2, TMEM87A, MYSM1, MAPK1, TMEM135, GMPPB, OSBPL6, MVK, LGALS8, PNMA1, GRAMD4, TALDO1, ABCC5, KDM6A, PSMB5, ERMP1, EVI5, TMED10, SEPHS2, CPNE3, BTD, ATIC, CNOT8, RPE, ERBB3,
NOL3, RPS15A, CYB561D2, NINJ1, NOTCH2, FCER1G, MRPL12, LMTK2, SYTL2, SRSF3, THEM6, LAMB2, ATOX1, CDC42SE1, SLC44A2, ZFYVE21, TFG, GPD1L, ARL6IP1, RNF167, PLXNB2, AREG, RING1, DDR1, NBR1,
PMS1, ZNF629, EXOSC4, SENP6, MRPL16, HSPA13, ARRDC1, SLC25A1, PSAP, CANT1, PSMD5, HGFAC, PAAF1, GRB2, G6PD, BOD1, AGR2, GGPS1, SELENBP1, PRSS8, LRIF1, PEX16, TMED7, NCSTN, PLXNA3,
FAM50A, TACSTD2, RPL7A, WDR45, ICA1, DNASE2, VAMP7, CD59, CHURC1, PHF12, CD320, NHSL3, RAB7A, YKT6, SYNE1, SEC22A, NOTCH3, GDI1, AGRN, ALDH7A1, RO60, PRSS23, ZNF385A, LXN, LRP10,
PRR15, TEX2, ZBTB7B, RAB6A, SEZ6L2, GDAP2, CYB5R1, PPT1, SPP2, WWC2, NFIB, TFAP2C, FER1L4, ANP32A, DCXR, LYST, SLC5A6, AMZ2, LARP6, ITFG1, RGL2, HMGB3, SLC25A22, CERCAM, ERGIC2,
BCAR3, ACSL1, VPS11, PPIB

Gene set: Breast MCF-7 BTO:0000093 MDAMB453 R4-2
